Gene set: malnutrition
Species: Homo sapiens
Database: Harmonizome dataset HPO Gene-Disease Associations
Link: http://compbio.charite.de/hpoweb/showterm?id=HP:0004395
Set type: phenotype
Association: gene-phenotype associations by mapping disease genes to disease phenotypes
Measurement: association by data aggregation

Genes (9):
ACTG2 SLC7A7 TYMP POLG COL7A1 MYO5B COX4I2 ALDOB SAR1B
